MP:0000029 abnormal malleus morphology
Mus musculus, Enrichr library MGI Mammalian Phenotype 2017

Set type: genes associated with a phenotype

Genes (23):
- Ank (progressive ankylosis)
- Chd7 (chromodomain helicase DNA binding protein 7)
- Dlx5 (distal-less homeobox 5)
- Ednra (endothelin receptor type A)
- Emx2 (empty spiracles homeobox 2)
- Fgfr1 (fibroblast growth factor receptor 1)
- Fgfr3 (fibroblast growth factor receptor 3)
- Foxc2 (forkhead box C2)
- Gdf6 (growth differentiation factor 6)
- Gsc (goosecoid homeobox)
- Isl1 (ISL1 transcription factor, LIM/homeodomain)
- Tbx1 (T-box 1)
- Nkx3-2 (NK3 homeobox 2)
- Nog (noggin)
- Otx2 (orthodenticle homeobox 2)
- Pbx1 (pre B cell leukemia homeobox 1)
- Prrx1 (paired related homeobox 1)
- Ror2 (receptor tyrosine kinase-like orphan receptor 2)
- Scube3 (signal peptide, CUB domain, EGF-like 3)
- Six1 (sine oculis-related homeobox 1)
- Tfap2a (transcription factor AP-2, alpha)
- Tnfrsf11b (tumor necrosis factor receptor superfamily, member 11b (osteoprotegerin))
- Tshz1 (teashirt zinc finger family member 1)
